AEBP2 (AE binding protein 2)
Homo sapiens, ChEA3 tissue library, skin

Content: genes co-expressed with the factor in samples of this tissue

Co-expressed genes (300):
CAPZA1, CSNK1A1, PAFAH1B2, TSPYL1, C6orf62, CALM2, TBL1XR1, EIF4EP2, LSM12, SRSF6, SKP1, RP11-665C16.9, ARF6, LILRA2, STRN3, NUDT19, CYP3A43, DDAH1, TWSG1, SEC22B, MORF4L1, RAP2B, AXL, TOR1AIP2, SNRPEP2,
JKAMP, SAR1A, TMEM33, MAPK1IP1L, PPP1CB, TMEM209, DNAJC3, TMEM41B, AK6, CHP1, MIER1, PTEN, BICC1, UBE4A, TRIM59, MARCKS, HSP90AA6P, SEPTIN7, COMMD8, AP006285.1, AP006285.2, RWDD2B, KCNC2, PRDX3, SPCS2P4,
DPYSL2, PHACTR2, CD44, AC005176.2, PRXL2C, AC110926.4, TMEM14A, TLK1, GLRA3, RP11-111F16.2, CAMK2D, RP11-809N15.3, ATP1A4, ADRA1A, RP11-362F19.2, ACOXL, DGKB, SLC22A11, ANP32E, PSG10P, RP11-553P9.1, SVOP, RP11-229P13.2, CACUL1, IFT25,
PSME2P2, LIN7C, GAPDHP72, UBE2V2, SRP9, PDS5B, PDGFC, SCN3B, NLRP12, TLR10, OTUD6A, BCL2L15, RP11-611O2.3, PPP3CA, CCDC198, SAR1B, RPS6P20, IAH1, AC006386.1, AC012005.1, EEF1A1P8, MTPAP, CNEP1R1, AC073551.1, YWHAQP5,
CTTN, TOB1, CHURC1-FNTB, RP11-566K19.12, GTF2A2, CYP20A1, SIGLEC11, MDS2, DMBT1L1, MTND4P30, ZNF345, FTLP3, PAN3, STRC, TMSB4XP4, AC016712.1, RP11-288E14.2, FTLP2, NYAP2, ING3, CAPZA2, PIP4K2A, UNGP1, RP11-49K24.6, KCNA7,
TVP23C, RAB33B, EIF2S3, ZNG1B, TMEM78, ZNF969P, PDCD6IPP2, PLEKHD1, AL354828.1, TMEM169, PRSS40A, PSMA3, ACTG1P11, ACTG1P2, PPP2R5C, TXNDC9, POLN, LIMCH1, RP11-483G21.3, TXLNA, CTC-543D15.1, RPL12P38, ZIM3, FNIP1, EIF4E,
SMU1, CCDC62, RP11-208P4.1, ZKSCAN3, BAG4, TCF23, RHEX, CFL2, CATIP, SLC39A9, EEF1A1P28, TRAPPC2, LYL1, NR1I3, TMEM60, CNBD2, NDUFV2P1, EEF1A1P14, CEACAM22P, MKRN9P, FRRS1L, CYP17A1, ERGIC2, AQP6, SPIB,
RP11-267J23.1, RP11-9D8.1, AKR1D1, RP11-64K7.1, RPL7P6, AC156455.2, CSTL1, NPM1P12, ARID5B, PSG5, ANKRD62, NPM1P5, APOC1P1, PDILT, ACTG1P21, AGBL4, NOTO, MOB1A, RP11-804M7.1, DOCK5, TSLIG1, ZNF385C, WBP2NL, RP11-12M9.4, ACTG1P9,
EMC4, NOS2P3, SYNJ2BP, RP11-572P18.1, CFAP97D1, SLC36A2, NDUFA6, PTCHD1, RBMS3, CDC20B, SLC30A7, KCTD19, AC063976.7, SLC25A5P1, PSMA2, EEF1A1P22, RHBG, RRP15, RAB21, STMP1, SRPRB, RP11-480I12.9, DLD, RP11-270M14.1, ONECUT3,
THRAP3, PRR27, DFFB, GOLGA6L22, FKBP1C, SH2D6, SLC6A4, ZNF843, SRP19, CTRC, AGXT, BMS1P16, IAPP, ARHGDIG, ANXA2P1, KCNK3, BEND2, PSPN, LILRA6, CRTAM, ANXA2P3, SMIM8, ACSL6, CRYZL1, NAA20,
SIGLEC8, RP11-447H19.1, RP11-85G20.2, BSND, SCN11A, RP11-69L16.5, LASP1NB, RP11-365F18.3, CYP1A2, SLAMF6, SRARP, MOBP, VPS29, GAPDHP70, RP11-124D2.7, EEF1A1P38, SLC26A8, TCAM1P, MISO1, OR51E2, KBTBD12, C1orf167, RP3-393E18.1, SEC22A, FAM114A1,
DNAAF6, TPTE2P2, COX20, MRPL13, NPM1P42, SYNPO2L, OTOA, VSIG1, DRC8, ZFX, ZFR2, DOCK8-AS1, GP2, SYCP1, RP11-333E13.4, FCRL2, IYD, HAMP, NACA3P, FAM153CP, HYAL4, EIF2S1, TXNL1, SRP14, ATP5F1EP2
